Relations of Homo sapiens ADAM20 in curated interaction databases, through Pathway Commons

ADAM20 interacts with VIRMA (BioGRID) [PMID 29507755].